5.8S rRNA binding
Saccharomyces cerevisiae S288C, Gene Ontology annotations

Binding to 5.8S ribosomal RNA, a eukaryotic ribosomal RNA which forms a complex with 28S RNA.

Identifier: GO:1990932
Parent terms: is a rRNA binding
Aspect: molecular function
Evidence codes: IDA direct assay

Genes annotated directly (1):
- SDO1 (guanine nucleotide exchange factor SDO1): enables, IDA PMID:19350533
